# Synaptonemal complex

Organism: Homo sapiens
Source: Enrichr library Jensen COMPARTMENTS
Set type: proteins located in a subcellular compartment
Resource: http://compartments.jensenlab.org/

Genes (35):
BLM, BRCA1, BRCA2, CCNB1IP1, FKBP6, HORMAD1, HORMAD2, HSPA2, INCENP, KASH5, MLH1, MLH3, MSH5, P3H4, PLK1, PMS1, RAD21L1, RAD51, REC8, RNF212, RNF212B, SMC1B, SMC3, STAG3, SYCE1,
SYCE1L, SYCE2, SYCE3, SYCP1, SYCP2, SYCP3, SYN1, TEX11, TEX12, WAPL
